Organism: Homo sapiens
Source: Probes & Drugs

Targets (11):
- GRIA1 (glutamate ionotropic receptor AMPA type subunit 1): biochemical pActivity 6.85
- GRIA2 (glutamate ionotropic receptor AMPA type subunit 2): biochemical pActivity 6.85
- GRIA3 (glutamate ionotropic receptor AMPA type subunit 3): biochemical pActivity 6.85
- GRIA4 (glutamate ionotropic receptor AMPA type subunit 4): biochemical pActivity 6.85
- GRIN1 (glutamate ionotropic receptor NMDA type subunit 1): biochemical pActivity 5.42
- GRIN2A (glutamate ionotropic receptor NMDA type subunit 2A): biochemical pActivity 5.42
- GRIN2B (glutamate ionotropic receptor NMDA type subunit 2B): biochemical pActivity 5.42
- GRIN2C (glutamate ionotropic receptor NMDA type subunit 2C): biochemical pActivity 5.42
- GRIN2D (glutamate ionotropic receptor NMDA type subunit 2D): biochemical pActivity 5.42
- GRIN3A (glutamate ionotropic receptor NMDA type subunit 3A): biochemical pActivity 5.42
- GRIN3B (glutamate ionotropic receptor NMDA type subunit 3B): biochemical pActivity 5.42

Compound: FANAPANEL
